Organism: Rattus norvegicus
Source: Alliance of Genome Resources disease annotations
Evidence codes: IEA electronic annotation

Associated genes (1):
- P2ry12 (purinergic receptor P2Y12): implicated via orthology, IEA based on P2RY12 (Hsa), P2ry12 (Mmu)

Disease: platelet-type bleeding disorder 8
A blood platelet disease characterized by mild to moderate mucocutaneous bleeding and absence of adenosine phosphate induced platelet aggregation that has material basis in homozygous or compound heterozygous mutation in the P2RY12 gene on chromosome 3q.
Identifier: DOID:0060692
Synonyms: ADP platelet receptor P2Y12 defect; BDPLT8; bleeding disorder due to P2RY12 defect; bleeding disorder, P2RY12; bleeding disorder, P2RY12-related; IMPAIRED ADP-INDUCED PLATELET AGGREGATION
Parent terms: is a autosomal recessive disease; is a blood platelet disease; is a Inherited Blood Coagulation Disease; is a Hemorrhage
